# Elevated expression in Trophoblast cells (cell type group) (part 2 of 2)

Organism: Homo sapiens
Source: Human Protein Atlas

Genes, continued:
- LY6K: (cell type enhanced, 277.7 nCPM)
- MACIR: (cell type enhanced, 151.4 nCPM)
- MAD2L1 (mitotic arrest deficient 2 like 1): (cell type enhanced, 131.2 nCPM)
- MAGEA8: (cell type enriched, 88.4 nCPM)
- MAGOHB: (cell type enhanced, 145.8 nCPM)
- MAN1A2: (cell type enhanced, 912.5 nCPM)
- MAN1C1: (cell type enhanced, 283.8 nCPM)
- MANF: (cell type enhanced, 593.4 nCPM)
- MAP7D2: (cell type enhanced, 161.5 nCPM)
- MAP7D3: (cell type enhanced, 159.0 nCPM)
- MB21D2: (cell type enhanced, 424.1 nCPM)
- MBD3: (cell type enhanced, 149.7 nCPM)
- MBNL3 (muscleblind like splicing regulator 3): (cell type enhanced, 472.5 nCPM)
- MCM2: (cell type enhanced, 77.1 nCPM)
- MCM3: (cell type enhanced, 155.9 nCPM)
- MCM5: (cell type enhanced, 178.9 nCPM)
- MDFI (MyoD family inhibitor): (group enriched, 272.0 nCPM)
- MELK: (cell type enhanced, 81.6 nCPM)
- MESD: (cell type enhanced, 529.6 nCPM)
- MEST: (cell type enhanced, 1091.7 nCPM)
- METTL21C: (cell type enhanced, 4.8 nCPM)
- MFAP1: (cell type enhanced, 183.9 nCPM)
- MFAP2: (cell type enhanced, 3.1 nCPM)
- MFAP5: (cell type enhanced, 1767.1 nCPM)
- MFSD12: (cell type enhanced, 214.9 nCPM)
- MGAT1: (cell type enhanced, 620.6 nCPM)
- MGST3: (cell type enhanced, 2677.3 nCPM)
- MIIP: (cell type enhanced, 139.0 nCPM)
- MINAR2: (cell type enhanced, 4.3 nCPM)
- MLF2: (cell type enhanced, 489.0 nCPM)
- MLLT1: (cell type enriched, 1341.2 nCPM)
- MMP12: (cell type enriched, 562.4 nCPM)
- MMP14: (cell type enhanced, 375.3 nCPM)
- MMP15 (matrix metallopeptidase 15): (cell type enhanced, 87.0 nCPM)
- MMP2: (cell type enhanced, 823.8 nCPM)
- MMP3: (cell type enhanced, 21.4 nCPM)
- MOB4: (cell type enhanced, 452.8 nCPM)
- MORC4: (cell type enhanced, 500.6 nCPM)
- MORF4L2: (cell type enhanced, 1860.3 nCPM)
- MPDU1: (cell type enhanced, 199.5 nCPM)
- MPP1: (cell type enhanced, 528.4 nCPM)
- MRGPRX1: (cell type enriched, 6.8 nCPM)
- MRPL15: (cell type enhanced, 251.2 nCPM)
- MRPL49: (cell type enhanced, 142.4 nCPM)
- MSX2: (cell type enhanced, 263.3 nCPM)
- MT1B: (cell type enhanced, 5.5 nCPM)
- MTHFS: (cell type enhanced, 352.2 nCPM)
- MTNR1B: (cell type enhanced, 6.8 nCPM)
- MTSS2: (cell type enhanced, 145.8 nCPM)
- MVP: (cell type enhanced, 391.2 nCPM)
- MXRA8: (cell type enhanced, 380.4 nCPM)
- MYCN: (cell type enriched, 124.0 nCPM)
- MYDGF (myeloid derived growth factor): (cell type enhanced, 1065.7 nCPM)
- MYLIP: (cell type enhanced, 671.2 nCPM)
- MYORG: (cell type enhanced, 72.6 nCPM)
- N4BP3: (group enriched, 202.8 nCPM)
- NAA11: (cell type enhanced, 56.0 nCPM)
- NAB2: (cell type enhanced, 61.8 nCPM)
- NAGA: (cell type enhanced, 90.5 nCPM)
- NAGK: (cell type enhanced, 342.6 nCPM)
- NCSTN: (cell type enhanced, 183.2 nCPM)
- NDUFA6: (cell type enhanced, 638.1 nCPM)
- NECTIN3 (nectin cell adhesion molecule 3): (cell type enhanced, 348.2 nCPM)
- NECTIN4: (group enriched, 571.5 nCPM)
- NEK6: (cell type enhanced, 173.3 nCPM)
- NEURL1: (cell type enhanced, 240.5 nCPM)
- NFE2L3: (cell type enhanced, 940.7 nCPM)
- NFYB: (cell type enriched, 486.0 nCPM)
- NKAP: (cell type enhanced, 188.6 nCPM)
- NLRP2 (NLR family pyrin domain containing 2): (cell type enhanced, 35.5 nCPM)
- NLRP9: (group enriched, 90.5 nCPM)
- NOG: (group enriched, 25.9 nCPM)
- NOS2: (cell type enhanced, 47.6 nCPM)
- NOS3 (nitric oxide synthase 3): (group enriched, 28.5 nCPM)
- NOTO (notochord homeobox): (cell type enhanced, 1.2 nCPM)
- NOTUM: (cell type enriched, 1955.2 nCPM)
- NPB: (group enriched, 160.9 nCPM)
- NPPB: (group enriched, 72.2 nCPM)
- NRBF2: (cell type enhanced, 390.9 nCPM)
- NRK: (cell type enhanced, 295.4 nCPM)
- NRN1: (cell type enhanced, 100.5 nCPM)
- NUCB2: (cell type enhanced, 1906.4 nCPM)
- NUSAP1: (cell type enhanced, 9.2 nCPM)
- NUTF2: (cell type enhanced, 411.3 nCPM)
- NXPH4: (cell type enhanced, 39.4 nCPM)
- OCEL1 (occludin/ELL domain containing 1): (cell type enhanced, 137.0 nCPM)
- ODAPH: (group enriched, 34.6 nCPM)
- OLR1: (group enriched, 590.9 nCPM)
- OPHN1: (cell type enhanced, 848.7 nCPM)
- OPN3: (cell type enhanced, 377.6 nCPM)
- OPRK1: (cell type enhanced, 13.5 nCPM)
- OR2F1: (group enriched, 5.9 nCPM)
- OR52E5: (cell type enhanced, 8.3 nCPM)
- OR56A3: (group enriched, 3.7 nCPM)
- OSTC: (cell type enhanced, 833.9 nCPM)
- OVOL1: (cell type enhanced, 392.4 nCPM)
- OXGR1: (group enriched, 71.2 nCPM)
- P2RX4: (cell type enhanced, 205.0 nCPM)
- P2RY6: (group enriched, 478.3 nCPM)
- P3H1: (cell type enhanced, 91.8 nCPM)
- P4HB: (cell type enhanced, 1918.6 nCPM)
- PAGE4: (cell type enriched, 16497.9 nCPM)
- PAK6: (cell type enhanced, 67.8 nCPM)
- PAPOLA: (cell type enhanced, 1282.5 nCPM)
- PAPPA2: (cell type enhanced, 267.3 nCPM)
- PAQR9: (cell type enhanced, 65.2 nCPM)
- PARP1: (cell type enhanced, 606.2 nCPM)
- PAXX: (cell type enhanced, 245.6 nCPM)
- PCDH11X: (cell type enhanced, 410.4 nCPM)
- PCOLCE2 (procollagen C-endopeptidase enhancer 2): (cell type enhanced, 382.6 nCPM)
- PDCD1LG2: (cell type enhanced, 54.8 nCPM)
- PDCD4: (cell type enhanced, 1127.9 nCPM)
- PDIA3: (cell type enhanced, 1401.4 nCPM)
- PDIA4: (cell type enhanced, 537.5 nCPM)
- PDIA5 (protein disulfide isomerase family A member 5): (cell type enhanced, 250.1 nCPM)
- PDIA6: (cell type enhanced, 1634.6 nCPM)
- PEF1 (penta-EF-hand domain containing 1): (cell type enhanced, 209.2 nCPM)
- PEG10 (paternally expressed 10): (cell type enhanced, 2986.8 nCPM)
- PEG3: (cell type enhanced, 23.3 nCPM)
- PFKFB4: (cell type enhanced, 104.9 nCPM)
- PFN1: (cell type enhanced, 6865.5 nCPM)
- PGBD2: (cell type enhanced, 38.6 nCPM)
- PGF: (cell type enriched, 2809.4 nCPM)
- PGRMC2: (cell type enhanced, 371.3 nCPM)
- PHLDA2: (cell type enriched, 6857.9 nCPM)
- PHYH: (cell type enhanced, 189.9 nCPM)
- PIK3C2A: (cell type enhanced, 729.7 nCPM)
- PIM3: (cell type enhanced, 461.2 nCPM)
- PIP4P1: (cell type enhanced, 204.0 nCPM)
- PKIB: (cell type enhanced, 1108.2 nCPM)
- PKMYT1: (cell type enhanced, 62.6 nCPM)
- PLA2G10: (cell type enhanced, 68.0 nCPM)
- PLAAT3: (cell type enhanced, 519.2 nCPM)
- PLAC1 (placenta associated 1): (cell type enhanced, 17.9 nCPM)
- PLAC8: (cell type enhanced, 968.2 nCPM)
- PLEKHF1: (cell type enhanced, 78.9 nCPM)
- PLEKHG6: (cell type enhanced, 122.4 nCPM)
- PLIN2: (cell type enhanced, 2942.9 nCPM)
- PLK1 (polo like kinase 1): (cell type enhanced, 58.9 nCPM)
- PLK2: (cell type enhanced, 389.9 nCPM)
- PLOD1: (cell type enhanced, 364.7 nCPM)
- PLOD3: (cell type enhanced, 115.0 nCPM)
- PMPCA: (cell type enhanced, 126.4 nCPM)
- PNCK: (cell type enhanced, 94.4 nCPM)
- PNP: (cell type enhanced, 732.4 nCPM)
- POC1A: (cell type enhanced, 39.2 nCPM)
- POGLUT2 (protein O-glucosyltransferase 2): (cell type enhanced, 32.3 nCPM)
- PON2: (cell type enhanced, 467.6 nCPM)
- POP7: (cell type enhanced, 205.1 nCPM)
- PPIB: (cell type enhanced, 2057.3 nCPM)
- PPIL1: (cell type enhanced, 81.9 nCPM)
- PPM1N (protein phosphatase, Mg2+/Mn2+ dependent 1N (putative)): (cell type enhanced, 190.1 nCPM)
- PPP1CA: (cell type enhanced, 647.2 nCPM)
- PPP1R13L: (cell type enhanced, 247.5 nCPM)
- PPP1R14B: (cell type enhanced, 624.5 nCPM)
- PPP4C: (cell type enhanced, 497.0 nCPM)
- PRELID1: (cell type enhanced, 1028.6 nCPM)
- PRG2: (cell type enriched, 126.0 nCPM)
- PRKCZ (protein kinase C zeta): (group enriched, 1824.2 nCPM)
- PRR9 (proline rich 9): (group enriched, 23.9 nCPM)
- PRSS16: (cell type enhanced, 49.0 nCPM)
- PRSS8: (cell type enhanced, 1023.7 nCPM)
- PSG1: (cell type enriched, 286.4 nCPM)
- PSG11: (cell type enriched, 213.2 nCPM)
- PSG2 (pregnancy specific beta-1-glycoprotein 2): (cell type enriched, 1085.6 nCPM)
- PSG3: (cell type enriched, 2112.6 nCPM)
- PSG4 (pregnancy specific beta-1-glycoprotein 4): (cell type enriched, 732.4 nCPM)
- PSG5: (cell type enriched, 1020.0 nCPM)
- PSG6: (cell type enriched, 592.1 nCPM)
- PSG7: (cell type enriched, 174.7 nCPM)
- PSG8: (cell type enriched, 70.5 nCPM)
- PSG9: (cell type enriched, 329.1 nCPM)
- PSMB1: (cell type enhanced, 1444.8 nCPM)
- PSMB2: (cell type enhanced, 529.7 nCPM)
- PSMB6: (cell type enhanced, 740.4 nCPM)
- PSMC3: (cell type enhanced, 439.9 nCPM)
- PSMC4: (cell type enhanced, 322.1 nCPM)
- PSMD11: (cell type enhanced, 410.6 nCPM)
- PSMD3 (proteasome 26S subunit, non-ATPase 3): (cell type enhanced, 331.1 nCPM)
- PSMD4 (proteasome 26S subunit ubiquitin receptor, non-ATPase 4): (cell type enhanced, 505.5 nCPM)
- PSMD7: (cell type enhanced, 819.3 nCPM)
- PTGES: (cell type enhanced, 406.2 nCPM)
- PTN: (cell type enhanced, 831.0 nCPM)
- PTPN21: (cell type enhanced, 192.1 nCPM)
- PTPRF: (cell type enhanced, 714.2 nCPM)
- PXDC1: (cell type enhanced, 194.3 nCPM)
- PXN: (cell type enhanced, 317.6 nCPM)
- PYCR1: (cell type enhanced, 110.6 nCPM)
- QPRT: (cell type enhanced, 487.9 nCPM)
- QSOX1 (quiescin sulfhydryl oxidase 1): (cell type enhanced, 2747.3 nCPM)
- RAB9A (RAB9A, member RAS oncogene family): (cell type enhanced, 502.8 nCPM)
- RAC3: (cell type enhanced, 215.9 nCPM)
- RAD51 (RAD51 recombinase): (cell type enhanced, 89.0 nCPM)
- RAI14: (cell type enhanced, 571.7 nCPM)
- RALBP1: (cell type enhanced, 783.6 nCPM)
- RAN: (cell type enhanced, 1365.9 nCPM)
- RANBP1: (cell type enhanced, 813.8 nCPM)
- RASA1: (cell type enhanced, 1493.0 nCPM)
- RASGRF2: (cell type enhanced, 372.3 nCPM)
- RBBP7: (cell type enhanced, 621.2 nCPM)
- RBM42: (cell type enhanced, 517.1 nCPM)
- RBM8A: (cell type enhanced, 335.4 nCPM)
- RCE1: (cell type enhanced, 81.3 nCPM)
- REEP4: (cell type enhanced, 118.2 nCPM)
- RFK (riboflavin kinase): (cell type enhanced, 489.6 nCPM)
- RFPL4A (ret finger protein like 4A): (cell type enhanced, 2.1 nCPM)
- RFPL4B: (cell type enriched, 23.0 nCPM)
- RGPD1: (cell type enhanced, 55.9 nCPM)
- RGPD2: (cell type enhanced, 57.1 nCPM)
- RGS16: (cell type enhanced, 276.3 nCPM)
- RHOBTB1: (cell type enhanced, 1918.9 nCPM)
- RHOC: (cell type enhanced, 655.0 nCPM)
- RMI2: (cell type enhanced, 150.6 nCPM)
- RNF26: (cell type enhanced, 78.7 nCPM)
- RPIA: (cell type enhanced, 289.4 nCPM)
- RPL4 (ribosomal protein L4): (cell type enhanced, 4187.2 nCPM)
- RPLP0: (cell type enhanced, 7011.7 nCPM)
- RPN2: (cell type enhanced, 858.8 nCPM)
- RPS2: (cell type enhanced, 16997.5 nCPM)
- RPS27L: (cell type enhanced, 1858.6 nCPM)
- RPS6KA4: (cell type enhanced, 87.7 nCPM)
- RRAGC: (cell type enhanced, 107.1 nCPM)
- RRM2: (cell type enhanced, 335.6 nCPM)
- RTL8B: (cell type enhanced, 128.0 nCPM)
- RTN2: (cell type enhanced, 217.6 nCPM)
- RTN4R: (cell type enhanced, 13.0 nCPM)
- RUMY3: (cell type enhanced, 5.8 nCPM)
- S100A5: (cell type enhanced, 12.1 nCPM)
- S100P: (cell type enhanced, 3446.9 nCPM)
- SACK1D: (group enriched, 261.4 nCPM)
- SCAP: (cell type enhanced, 320.3 nCPM)
- SCO1 (synthesis of cytochrome C oxidase 1): (cell type enhanced, 157.9 nCPM)
- SCUBE1: (cell type enhanced, 54.1 nCPM)
- SCYL1: (cell type enhanced, 196.1 nCPM)
- SDF2: (cell type enhanced, 272.3 nCPM)
- SDF4: (cell type enhanced, 382.4 nCPM)
- SDK2: (cell type enhanced, 149.2 nCPM)
- SEC11A (SEC11 homolog A, signal peptidase complex subunit): (cell type enhanced, 864.8 nCPM)
- SECISBP2L: (cell type enriched, 1821.1 nCPM)
- SELENOT: (cell type enhanced, 611.2 nCPM)
- SEMA4C: (cell type enriched, 201.3 nCPM)
- SEMA6A: (cell type enhanced, 835.3 nCPM)
- SEMA6D: (cell type enhanced, 529.5 nCPM)
- SEPTIN3: (cell type enhanced, 45.7 nCPM)
- SERINC2: (cell type enhanced, 594.1 nCPM)
- SERPINB12: (cell type enhanced, 3.3 nCPM)
- SERPINB7: (cell type enhanced, 121.6 nCPM)
- SERPINE1 (serpin family E member 1): (cell type enhanced, 1606.5 nCPM)
- SERPINE2: (cell type enhanced, 941.1 nCPM)
- SERPINH1: (cell type enhanced, 477.3 nCPM)
- SERTAD3: (cell type enhanced, 223.3 nCPM)
- SERTAD4: (cell type enhanced, 8.1 nCPM)
- SGO1: (cell type enhanced, 57.3 nCPM)
- SH2B2: (group enriched, 105.2 nCPM)
- SH2D5: (group enriched, 7.3 nCPM)
- SH3BP5: (cell type enhanced, 618.5 nCPM)
- SH3GLB2: (cell type enhanced, 192.5 nCPM)
- SHISA5: (cell type enhanced, 345.8 nCPM)
- SIAH1: (group enriched, 1086.9 nCPM)
- SIAH2: (cell type enhanced, 471.4 nCPM)
- SIGLEC6: (group enriched, 427.6 nCPM)
- SIGMAR1: (cell type enhanced, 111.9 nCPM)
- SIN3B: (cell type enhanced, 226.8 nCPM)
- SKP2: (group enriched, 277.9 nCPM)
- SLC10A3 (solute carrier family 10 member 3): (cell type enhanced, 118.7 nCPM)
- SLC12A4: (cell type enhanced, 81.3 nCPM)
- SLC12A9: (cell type enhanced, 123.7 nCPM)
- SLC13A4: (group enriched, 1148.6 nCPM)
- SLC16A3: (cell type enhanced, 2420.5 nCPM)
- SLC19A1: (cell type enhanced, 444.1 nCPM)
- SLC19A2: (cell type enhanced, 361.1 nCPM)
- SLC19A3: (group enriched, 310.5 nCPM)
- SLC1A6: (cell type enhanced, 58.1 nCPM)
- SLC22A11: (cell type enriched, 2300.3 nCPM)
- SLC25A15: (cell type enhanced, 154.2 nCPM)
- SLC25A19: (cell type enhanced, 115.9 nCPM)
- SLC26A2: (group enriched, 1034.7 nCPM)
- SLC27A2: (cell type enhanced, 406.2 nCPM)
- SLC27A6: (cell type enhanced, 139.7 nCPM)
- SLC29A1: (cell type enhanced, 278.6 nCPM)
- SLC29A2: (cell type enhanced, 64.0 nCPM)
- SLC29A3 (solute carrier family 29 member 3): (cell type enhanced, 62.1 nCPM)
- SLC2A1: (cell type enhanced, 2979.0 nCPM)
- SLC30A2 (solute carrier family 30 member 2): (cell type enhanced, 117.1 nCPM)
- SLC35B4: (cell type enhanced, 140.1 nCPM)
- SLC38A9: (group enriched, 1294.4 nCPM)
- SLC39A1: (cell type enhanced, 64.6 nCPM)
- SLC3A2: (cell type enhanced, 1124.0 nCPM)
- SLC40A1: (group enriched, 3638.1 nCPM)
- SLC43A2: (cell type enhanced, 102.1 nCPM)
- SLC44A2: (cell type enhanced, 356.1 nCPM)
- SLC49A3: (cell type enhanced, 46.4 nCPM)
- SLC49A4: (cell type enhanced, 589.0 nCPM)
- SLC4A2: (group enriched, 127.0 nCPM)
- SLC52A1: (cell type enriched, 1054.1 nCPM)
- SLC52A3: (cell type enhanced, 80.2 nCPM)
- SLC5A6: (cell type enhanced, 302.3 nCPM)
- SLC66A1: (cell type enhanced, 83.2 nCPM)
- SLC68A1: (cell type enhanced, 58.4 nCPM)
- SLC6A2: (cell type enhanced, 19.9 nCPM)
- SLC6A4: (cell type enhanced, 250.2 nCPM)
- SLCO4A1 (solute carrier organic anion transporter family member 4A1): (cell type enhanced, 362.9 nCPM)
- SMAGP: (cell type enhanced, 1624.2 nCPM)
- SMIM13 (small integral membrane protein 13): (cell type enhanced, 94.7 nCPM)
- SMIM43: (group enriched, 22.6 nCPM)
- SMPDL3A: (cell type enhanced, 168.3 nCPM)
- SMS: (cell type enhanced, 1123.6 nCPM)
- SMYD2: (cell type enhanced, 271.3 nCPM)
- SNAI1: (cell type enhanced, 115.7 nCPM)
- SNRPB: (cell type enhanced, 752.0 nCPM)
- SNRPD1: (cell type enhanced, 638.3 nCPM)
- SOWAHD: (group enriched, 60.8 nCPM)
- SOX14: (group enriched, 25.2 nCPM)
- SP6: (cell type enhanced, 108.3 nCPM)
- SPDYC: (cell type enhanced, 8.4 nCPM)
- SPDYE10: (cell type enhanced, 32.7 nCPM)
- SPESP1-NOX5: (cell type enhanced, 7.3 nCPM)
- SPINT1: (group enriched, 2062.9 nCPM)
- SPIRE2: (cell type enhanced, 147.9 nCPM)
- SPON2: (cell type enhanced, 565.6 nCPM)
- SQLE: (cell type enhanced, 354.0 nCPM)
- SRI: (cell type enhanced, 2163.8 nCPM)
- SRP68: (cell type enhanced, 208.6 nCPM)
- SSR2: (cell type enhanced, 1020.9 nCPM)
- ST3GAL4: (group enriched, 1341.6 nCPM)
- STRA8: (cell type enhanced, 5.9 nCPM)
- STS: (cell type enhanced, 207.4 nCPM)
- SUV39H1: (cell type enhanced, 40.0 nCPM)
- SVEP1: (cell type enhanced, 609.6 nCPM)
- SYDE1: (cell type enriched, 216.3 nCPM)
- TAC3: (cell type enhanced, 23.1 nCPM)
- TACC2: (cell type enhanced, 1526.8 nCPM)
- TAF6: (cell type enhanced, 84.5 nCPM)
- TAGLN2 (transgelin 2): (cell type enhanced, 3047.5 nCPM)
- TARBP2: (cell type enhanced, 57.6 nCPM)
- TBPL1: (cell type enhanced, 324.4 nCPM)
- TBX3: (cell type enhanced, 843.3 nCPM)
- TCAF1: (cell type enhanced, 37.8 nCPM)
- TCEAL9: (cell type enhanced, 1283.0 nCPM)
- TCL1B: (group enriched, 2.5 nCPM)
- TDRP: (cell type enhanced, 506.4 nCPM)
- TEAD3: (cell type enhanced, 268.4 nCPM)
- TENM3: (cell type enhanced, 2024.1 nCPM)
- TET1: (cell type enhanced, 160.3 nCPM)
- TFAP2A: (cell type enhanced, 884.2 nCPM)
- TFAP2C: (cell type enhanced, 129.3 nCPM)
- TFPI: (group enriched, 3874.2 nCPM)
- TFPI2: (cell type enhanced, 2540.6 nCPM)
- TFRC: (cell type enhanced, 710.3 nCPM)
- TGFB1: (cell type enhanced, 828.5 nCPM)
- TGM2: (cell type enhanced, 453.5 nCPM)
- THOC6: (cell type enhanced, 152.4 nCPM)
- TIFA: (cell type enhanced, 120.6 nCPM)
- TIGD2: (cell type enhanced, 49.1 nCPM)
- TIMM17A: (cell type enhanced, 371.0 nCPM)
- TINAGL1: (cell type enriched, 2158.0 nCPM)
- TINCR: (group enriched, 698.0 nCPM)
- TK1: (cell type enhanced, 248.6 nCPM)
- TLX3: (group enriched, 10.7 nCPM)
- TMC1: (cell type enhanced, 145.0 nCPM)
- TMED1: (cell type enhanced, 174.1 nCPM)
- TMED2: (cell type enhanced, 917.5 nCPM)
- TMED9: (cell type enhanced, 1277.9 nCPM)
- TMEM115: (cell type enhanced, 107.0 nCPM)
- TMEM139: (cell type enhanced, 37.2 nCPM)
- TMEM150A (transmembrane protein 150A): (group enriched, 173.2 nCPM)
- TMEM150C: (cell type enhanced, 205.2 nCPM)
- TMEM167A: (cell type enhanced, 429.2 nCPM)
- TMEM40: (cell type enhanced, 1099.7 nCPM)
- TMPRSS13: (cell type enhanced, 30.3 nCPM)
- TMSB10: (cell type enhanced, 17493.9 nCPM)
- TOE1: (cell type enhanced, 45.9 nCPM)
- TOMM34: (cell type enhanced, 163.4 nCPM)
- TOP1: (cell type enhanced, 1442.3 nCPM)
- TOX4: (cell type enhanced, 379.9 nCPM)
- TP53RK: (cell type enhanced, 115.1 nCPM)
- TPM1: (cell type enhanced, 4740.9 nCPM)
- TREML2: (cell type enhanced, 21.5 nCPM)
- TRIAP1: (cell type enhanced, 161.8 nCPM)
- TRIM11: (cell type enhanced, 73.6 nCPM)
- TRIM60: (cell type enhanced, 10.7 nCPM)
- TRIM71 (tripartite motif containing 71): (cell type enhanced, 25.3 nCPM)
- TRIML2: (group enriched, 24.2 nCPM)
- TTC7B: (cell type enhanced, 382.1 nCPM)
- TUBA1B: (cell type enhanced, 3078.9 nCPM)
- TUBA1C: (cell type enhanced, 1578.0 nCPM)
- TUBB6: (cell type enhanced, 829.5 nCPM)
- TUSC3: (cell type enhanced, 1403.9 nCPM)
- TYMP: (cell type enhanced, 378.0 nCPM)
- UBALD1: (cell type enhanced, 154.3 nCPM)
- UBE2A (ubiquitin conjugating enzyme E2 A): (cell type enhanced, 696.7 nCPM)
- UBE2B: (cell type enhanced, 1179.8 nCPM)
- UBE2C: (cell type enhanced, 511.3 nCPM)
- UBE2T: (cell type enhanced, 115.0 nCPM)
- UMPS: (cell type enhanced, 139.8 nCPM)
- USP27X: (cell type enhanced, 57.8 nCPM)
- USP43: (cell type enhanced, 334.7 nCPM)
- VASP: (cell type enhanced, 691.0 nCPM)
- VCP: (cell type enhanced, 721.2 nCPM)
- VGLL1: (cell type enriched, 2022.1 nCPM)
- VGLL3: (cell type enhanced, 490.1 nCPM)
- VPS25: (cell type enhanced, 240.0 nCPM)
- VSIR: (cell type enhanced, 843.7 nCPM)
- VSTM5: (group enriched, 76.4 nCPM)
- VWA1 (von Willebrand factor A domain containing 1): (cell type enhanced, 334.0 nCPM)
- WDR18: (cell type enhanced, 206.4 nCPM)
- WFS1 (wolframin ER transmembrane glycoprotein): (cell type enhanced, 175.4 nCPM)
- WIPI1: (cell type enhanced, 294.7 nCPM)
- WNT1: (cell type enhanced, 5.4 nCPM)
- WNT10B: (cell type enhanced, 31.3 nCPM)
- WNT7A: (cell type enriched, 218.7 nCPM)
- XAGE2: (cell type enriched, 2665.3 nCPM)
- XAGE3: (cell type enriched, 3156.6 nCPM)
- XKR8: (cell type enhanced, 71.0 nCPM)
- XRCC2: (cell type enhanced, 31.9 nCPM)
- YIF1A (Yip1 interacting factor homolog A, membrane trafficking protein): (cell type enhanced, 345.4 nCPM)
- YIPF1: (cell type enhanced, 168.4 nCPM)
- YIPF2: (cell type enhanced, 250.1 nCPM)
- YIPF6: (cell type enhanced, 404.9 nCPM)
- ZAN (zonadhesin): (group enriched, 22.4 nCPM)
- ZDHHC12: (cell type enhanced, 286.1 nCPM)
- ZDHHC16 (zDHHC palmitoyltransferase 16): (cell type enhanced, 91.3 nCPM)
- ZFAT: (cell type enhanced, 547.3 nCPM)
- ZFP42: (group enriched, 73.2 nCPM)
- ZFYVE19: (cell type enhanced, 95.0 nCPM)
- ZNF114: (cell type enhanced, 52.6 nCPM)
- ZNF354B: (cell type enhanced, 66.7 nCPM)
- ZNF385A: (cell type enhanced, 140.7 nCPM)
- ZNF486: (cell type enhanced, 51.2 nCPM)
- ZNF488: (cell type enhanced, 42.9 nCPM)
- ZNF672: (cell type enhanced, 93.4 nCPM)
- ZNF697: (cell type enhanced, 48.4 nCPM)
- ZNF703: (cell type enriched, 569.4 nCPM)
- ZNF761: (cell type enhanced, 69.3 nCPM)
- ZNF763: (cell type enhanced, 10.3 nCPM)
- ZNF823: (cell type enhanced, 88.1 nCPM)
- ZSCAN10: (cell type enhanced, 2.4 nCPM)
- ZSCAN4: (cell type enhanced, 2.6 nCPM)
- ZWINT: (cell type enhanced, 122.6 nCPM)
